positive regulation of developmental growth (GO:0048639)
Caenorhabditis elegans, WormEnrichr library Coexpression Predicted GO Biological Process 2018

Set type: genes predicted for the term from their co-expression with genes already linked to it

Genes (200):
aat-5 abts-3 ace-2 acy-1 acy-3 aex-3 apa-2 atgp-1 B0198.3 bar-1 blmp-1 bug-1 C24A8.6 camt-1 cca-1 ccb-1 cccp-1 cdk-14 cdka-1 ceh-18 cfi-1 che-12 che-3 ckr-2 clip-1
cpna-5 cst-2 daf-3 daf-4 daf-5 deb-1 dep-1 dgk-1 dlk-1 dop-5 dre-1 dyc-1 dyn-1 dys-1 eef-1A.2 egl-10 egl-15 egl-19 egl-2 egl-30 egl-44 egl-8 eps-8 exc-5 exc-7
F10E7.9 F21D12.3 F43B10.1 F54D1.6 feh-1 frm-3 fut-8 gap-1 gbb-1 gbb-2 gcy-22 gid-2 gon-1 gpa-7 gpb-1 gpcp-1 grh-1 grk-2 hda-4 hif-1 hlb-1 hlh-30 ida-1 ist-1 jac-1
jmjd-3.1 jnk-1 jph-1 kcc-2 kin-1 kin-2 kin-29 kin-36 klc-2 kpc-1 lad-2 ldb-1 let-756 let-805 lgc-39 lgc-50 lin-14 lin-17 lin-18 lin-2 lin-59 lrch-1 lrk-1 madd-2 magi-1
marc-5 mca-2 mca-3 mec-1 mef-2 mgl-2 mig-6 mlk-1 mrp-1 myrf-1 myrf-2 ncr-1 nep-2 nhl-1 nhr-3 nkb-1 nlg-1 olrn-1 par-1 pat-12 pat-2 pde-1 pde-4 pde-6 pdfr-1
plc-1 plx-2 pry-1 ptl-1 ptp-3 qui-1 rbc-1 rbf-1 rei-2 rig-6 rimb-1 rpm-1 rrc-1 sad-1 saeg-1 sem-4 shn-1 slo-1 slo-2 sma-9 soc-2 spc-1 sup-37 syd-1 syg-1
syg-2 T04B8.5 tax-6 tln-1 tmc-1 toca-1 tom-1 tpa-1 trk-1 trp-2 tsp-14 tub-2 twk-8 uig-1 unc-10 unc-103 unc-104 unc-13 unc-14 unc-16 unc-18 unc-2 unc-31 unc-33 unc-36
unc-41 unc-43 unc-44 unc-49 unc-51 unc-52 unc-53 unc-64 unc-68 unc-7 unc-70 unc-73 unc-79 unc-80 unc-82 unc-83 unc-9 vab-10 vab-19 vhp-1 zag-1 ZC190.4 zfh-2 zfp-1 zoo-1
